Organism: Xenopus laevis
Source: Alliance of Genome Resources disease annotations
Evidence codes: IEA electronic annotation

Associated genes (2):
- tbc1d23.S (TBC1 domain family member 23 S homeolog): implicated via orthology, IEA based on TBC1D23 (Hsa)
- tbc1d23.L (TBC1 domain family member 23 L homeolog): implicated via orthology, IEA based on TBC1D23 (Hsa)

Disease: pontocerebellar hypoplasia type 11
A pontocerebellar hypoplasia characterized by severely delayed psychomotor development with intellectual disability and poor speech, microcephaly, dysmorphic features, and pontocerebellar hypoplasia on brain imaging that has material basis in homozygous or compound heterozygous mutation in the TBC1D23 gene on chromosome 3q12.1-q12.2.
Identifier: DOID:0112324
Synonyms: PCH11
Parent terms: is a autosomal recessive disease; is a pontocerebellar hypoplasia
